Set: Fat-nk cell
Species: Homo sapiens
Database: Harmonizome dataset Tabula Sapiens Gene-Cell Associations
Description: nk cell from fat associated with CL_0000623 (Tabula Sapiens)
Set type: cell type
Association: gene-cell type associations by differential expression of gene across cell types
Measurement: gene expression by RNA-seq

Genes (100):
NKG7, GZMB, GZMH, FGFBP2, GNLY, CTSW, TKTL1, MLC1, KLRF1, KLRD1, LEP, NMUR1, SH2D1B, CST7, MATK, S1PR5, SAMD3, FCRL6, PDZD4, NCR3, PYHIN1, GZMA, YPEL1, CD247, GZMM,
SLA2, TTC16, TBX21, LIM2, S100B, IL2RB, NCR1, RHEBL1, KLRC2, FASLG, KLRC1, DRAXIN, RUNX3, HCST, HSH2D, PTGDR, CD7, DIP2A, MYBL1, ZNF80, AKAP5, TMIGD2, AKNA, PTPN4, SH2D2A,
KLRG1, COLQ, CREM, CCL5, CCL4L2, XCL2, IL2RG, TNFRSF18, CX3CR1, METRNL, ABHD17A, RNF125, EOMES, GPR65, VPS37B, SLFN12L, ARL4C, IL21R, DUSP2, DGKK, CHST2, ITGAL, B3GNT7, CD244, CCL4,
B3GAT1, ST6GALNAC6, CNOT6L, TSPAN32, PRR5L, SPON2, IFITM1, BTN3A2, KLRK1, ITGB7, GBP5, HES6, BIN2, CARD11, GNG2, IL12RB1, CEP78, SLFN13, IL12RB2, SYTL3, TXK, ZAP70, APOBEC3G, ASCL2, FMNL1
